Disease: ALAGILLE SYNDROME 1
Species: Homo sapiens
Database: Rat Genome Database disease ontology annotations
Description: This disease is an autosomal dominant disorder that traditionally has been defined by a paucity of intrahepatic bile ducts, in association with 5 main clinical abnormalities: cholestasis, cardiac disease, skeletal abnormalities, ocular abnormalities, and a characteristic facial phenotype.
Identifier: DOID:9003698
Synonyms: Alagille syndrome due to a JAG1 point mutation; ALGS1
Parent terms: is a Alagille syndrome
Evidence codes: IAGP association of genotype and phenotype

Genes annotated directly (1):
- JAG1 (jagged canonical Notch ligand 1): IAGP from ClinVar; IAGP from OMIM; IAGP from ClinVar PMID:10220506; 19 more
